cellular component organization (part 1 of 2)
Homo sapiens, Harmonizome dataset GO Biological Process Annotations 2015

A process that results in the assembly, arrangement of constituent parts, or disassembly of a cellular component. (Gene Ontology, GO_0016043)

Link: http://amigo.geneontology.org/amigo/term/GO:0016043
Set type: biological process

Genes (4403):
A2M, A4GALT, AAAS, AARS2, AASS, ABCA1, ABCA12, ABCA4, ABCA5, ABCA7, ABCD1, ABCD3, ABCG1, ABI1, ABI2, ABI3BP, ABL1, ABL2, ABLIM1, ABLIM2, ABLIM3, ABR, ABRAXAS1, ACAA2, ACACA,
ACACB, ACAD9, ACADL, ACADS, ACAT1, ACBD5, ACD, ACHE, ACIN1, ACOT13, ACOT8, ACP2, ACSL3, ACTA1, ACTB, ACTC1, ACTG1, ACTL6A, ACTL6B, ACTN1, ACTN2, ACTN3, ACTN4, ACTR1A, ACTR2,
ACTR3, ACTR3B, ACTR3C, ACTR6, ACTR8, ACVR1C, ACVRL1, ADAM10, ADAM15, ADAM17, ADAM2, ADAM8, ADAM9, ADAMTS14, ADAMTS2, ADAMTS20, ADAMTS3, ADAMTS4, ADAMTS5, ADAMTSL4, ADAR, ADCY1, ADCYAP1, ADD1, ADD2,
ADGRB1, ADGRV1, ADIPOQ, ADM, ADORA1, ADRA2A, ADRB2, ADRM1, ADSL, AEBP2, AFDN, AFG3L2, AGER, AGFG1, AGO1, AGO2, AGO3, AGO4, AGRN, AGT, AGTPBP1, AGTR1, AHCTF1, AHI1, AHNAK,
AHNAK2, AIF1, AIFM1, AIFM2, AJUBA, AK7, AKAP4, AKAP8, AKAP9, AKIP1, AKR1C1, AKT1, AKT1S1, AKT2, AKT3, AKTIP, ALAD, ALAS1, ALDH5A1, ALDOA, ALDOB, ALDOC, ALKBH1, ALKBH4, ALKBH7,
ALMS1, ALOX15, ALOX5AP, ALS2, ALS2CL, AMELX, AMFR, AMIGO1, AMN, AMOT, ANAPC1, ANAPC10, ANAPC11, ANAPC13, ANAPC15, ANAPC16, ANAPC2, ANAPC4, ANAPC5, ANAPC7, ANG, ANGPT1, ANGPT4, ANGPTL4, ANK1,
ANK2, ANK3, ANKFY1, ANKLE2, ANKRD1, ANLN, ANO3, ANO4, ANO6, ANO7, ANO9, ANP32B, ANP32E, ANTXR1, ANXA1, ANXA2, ANXA6, ANXA7, AP1B1, AP1G1, AP1M1, AP1M2, AP1S1, AP1S2, AP1S3,
AP2M1, AP2S1, AP3B1, AP3D1, APBA1, APBB1, APBB2, APC, APCS, APEX1, APLP1, APLP2, APOA1, APOA2, APOA5, APOB, APOC1, APOC2, APOC3, APOD, APOE, APOM, APP, AQP1, AQP11,
AQP2, AQP4, AR, ARAP1, ARAP3, ARC, ARCN1, AREG, ARF1, ARF4, ARF6, ARFGAP1, ARFGEF1, ARFGEF2, ARFIP2, ARFRP1, ARG1, ARHGAP10, ARHGAP21, ARHGAP26, ARHGAP4, ARHGAP5, ARHGAP6, ARHGDIB, ARHGEF10,
ARHGEF11, ARHGEF17, ARHGEF18, ARHGEF2, ARHGEF26, ARHGEF28, ARHGEF5, ARHGEF6, ARHGEF7, ARID1A, ARID1B, ARID2, ARID4A, ARID4B, ARID5B, ARL1, ARL13B, ARL2, ARL3, ARL6, ARL6IP1, ARL8A, ARPC1A, ARPC1B, ARPC2,
ARPC3, ARPC5, ARPC5L, ARPP19, ARRB1, ARSB, ASAP1, ASCC3, ASF1A, ASF1B, ASH1L, ASH2L, ASIC1, ASIP, ASPM, ASPSCR1, ASXL1, ASZ1, ATAD1, ATAT1, ATCAY, ATF1, ATF2, ATF7IP, ATG101,
ATG12, ATG13, ATG14, ATG16L1, ATG16L2, ATG2A, ATG2B, ATG3, ATG4A, ATG4B, ATG4C, ATG4D, ATG5, ATG7, ATG9A, ATG9B, ATL1, ATL2, ATL3, ATM, ATP10A, ATP10B, ATP10D, ATP11A, ATP11B,
ATP11C, ATP1B1, ATP1B3, ATP2A1, ATP2B2, ATP2C1, ATP5F1B, ATP5IF1, ATP6V0A1, ATP6V0A2, ATP6V0A4, ATP6V0B, ATP6V0C, ATP6V0D1, ATP6V0D2, ATP6V0E1, ATP6V0E2, ATP6V1A, ATP6V1B1, ATP6V1B2, ATP6V1C1, ATP6V1C2, ATP6V1D, ATP6V1E1, ATP6V1E2,
ATP6V1F, ATP6V1G1, ATP6V1G2, ATP6V1G3, ATP6V1H, ATP7A, ATP8A1, ATP8A2, ATP8B1, ATP8B2, ATP8B3, ATP8B4, ATP9A, ATP9B, ATPAF1, ATPAF2, ATRX, ATXN10, ATXN1L, ATXN2, ATXN2L, ATXN3, ATXN3L, ATXN7, ATXN7L3,
AUNIP, AURKA, AURKAIP1, AURKB, AURKC, AVIL, AXIN1, AXIN2, AXL, AZIN2, B4GALT1, B4GALT7, B9D1, B9D2, BABAM1, BABAM2, BACC1, BAD, BAG4, BAG6, BAHD1, BAIAP2, BAIAP2L1, BAIAP2L2, BAK1,
BANF1, BANP, BAP1, BASP1, BAX, BAZ1A, BAZ1B, BAZ2A, BBIP1, BBOF1, BBS1, BBS10, BBS12, BBS2, BBS4, BBS5, BBS7, BBS9, BCAN, BCAP31, BCAR1, BCAS3, BCL10, BCL11B, BCL2,
BCL2L1, BCL2L11, BCL3, BCL6, BCOR, BCORL1, BCR, BCS1L, BDNF, BECN1, BET1, BET1L, BFSP2, BGN, BHLHA15, BHLHE22, BICD1, BICD2, BICDL1, BID, BIK, BIN1, BIN2, BIN3, BIRC2,
BIRC3, BIRC5, BIRC6, BIRC7, BIRC8, BLCAP, BLM, BLOC1S1, BLOC1S2, BLOC1S3, BLOC1S4, BLOC1S5, BLOC1S6, BLZF1, BMP1, BMP10, BMP2, BMP4, BMP7, BMS1, BMX, BNC1, BNIP1, BNIP3, BNIP3L,
BOD1, BOD1L2, BOLL, BORA, BPTF, BRAF, BRCA1, BRCA2, BRCC3, BRD1, BRD2, BRD3, BRD4, BRD8, BRD9, BRDT, BRIP1, BRIX1, BRK1, BRMS1, BRMS1L, BRPF1, BRPF3, BRSK1, BRSK2,
BRWD1, BRWD3, BSCL2, BSG, BTBD3, BTG2, BUB1, BUB1B, BUB3, BUD23, C15orf62, C1GALT1C1, C1QBP, C1QL2, C1QTNF1, C1QTNF2, C1QTNF3, C1QTNF6, C1QTNF7, C2CD3, C2CD4A, C2CD4B, C2CD5, C6orf15, CAB39,
CABIN1, CABP4, CACNA1A, CACNA1F, CACNA1S, CACNA2D2, CACNB1, CACNB2, CACNB3, CACNB4, CACNG2, CADM1, CADM2, CADM3, CADPS, CADPS2, CALCR, CALHM1, CALR, CALY, CAMK2A, CAMK2D, CAMK2G, CAMK4, CAMP,
CAMSAP1, CAMSAP2, CAMSAP3, CAND1, CAND2, CAP1, CAP2, CAPG, CAPN1, CAPN10, CAPN3, CAPN6, CAPNS1, CAPZA1, CAPZA2, CAPZA3, CAPZB, CARD10, CARM1, CARMIL1, CASK, CASP3, CASP6, CASP7, CASP8,
CASQ1, CASQ2, CAT, CATIP, CATSPER1, CATSPERZ, CAV1, CAV2, CAV3, CAVIN3, CBR4, CBX2, CBX3, CBX4, CBX6, CBX7, CBX8, CC2D2A, CCAR2, CCDC13, CCDC28B, CCDC39, CCDC40, CCDC78, CCDC8,
CCDC80, CCDC87, CCDC88A, CCDC88C, CCK, CCKAR, CCL11, CCL13, CCL2, CCL21, CCL24, CCL26, CCL3, CCL5, CCL7, CCM2, CCN1, CCNA1, CCNA2, CCNB1, CCNB1IP1, CCNB2, CCND1, CCNF, CCNG1,
CCNG2, CCNK, CCNO, CCP110, CCR7, CCSER2, CCT2, CCT3, CCT6B, CCT8, CD151, CD2, CD24, CD2AP, CD2BP2, CD34, CD3E, CD3G, CD40, CD44, CD47, CD74, CD9, CDA, CDAN1,
CDC16, CDC20, CDC23, CDC25A, CDC25B, CDC25C, CDC26, CDC42, CDC42BPA, CDC42BPB, CDC42BPG, CDC42EP1, CDC42EP2, CDC42EP3, CDC42EP4, CDC42EP5, CDC45, CDC50A, CDC6, CDC73, CDCA2, CDCA3, CDCA5, CDCA8, CDH1,
CDH10, CDH11, CDH12, CDH13, CDH15, CDH17, CDH18, CDH2, CDH24, CDH3, CDH4, CDH5, CDH6, CDH7, CDH8, CDH9, CDK1, CDK11A, CDK11B, CDK16, CDK2, CDK3, CDK4, CDK5, CDK5R1,
CDK5RAP2, CDKN2A, CDYL, CEBPA, CECR2, CELF1, CELF4, CELSR2, CELSR3, CENPA, CENPC, CENPE, CENPF, CENPH, CENPI, CENPK, CENPL, CENPM, CENPN, CENPO, CENPP, CENPQ, CENPT, CENPU, CENPV,
CENPW, CEP120, CEP126, CEP131, CEP135, CEP152, CEP162, CEP164, CEP20, CEP250, CEP290, CEP350, CEP41, CEP43, CEP55, CEP57, CEP57L1, CEP63, CEP68, CEP70, CEP72, CEP76, CEP78, CEP83, CEP89,
CEP97, CERT1, CETN1, CETN2, CETN3, CETP, CFAP126, CFAP20, CFAP221, CFAP263, CFAP410, CFAP46, CFAP74, CFL1, CFL2, CFLAR, CGN, CHAF1A, CHAF1B, CHAMP1, CHAT, CHCHD1, CHCHD10, CHCHD3, CHCHD5,
CHCHD6, CHD1, CHD1L, CHD2, CHD3, CHD4, CHD5, CHD6, CHD7, CHD8, CHD9, CHEK1, CHEK2, CHFR, CHL1, CHM, CHMP1A, CHMP1B, CHMP2A, CHMP2B, CHMP4A, CHMP4B, CHMP4C, CHMP5, CHMP6,
CHMP7, CHP1, CHRAC1, CHRNA1, CHRNA2, CHRNA3, CHRNB1, CHRNB2, CHRNB3, CHTF18, CIAO1, CIAO2A, CIAO2B, CIAO3, CIAPIN1, CIB1, CIDEC, CILK1, CIMAP3, CIRBP, CISD2, CIT, CITED1, CKAP5, CKS2,
CLASP1, CLASP2, CLDN1, CLDN12, CLDN14, CLDN15, CLDN17, CLDN18, CLDN19, CLDN20, CLDN22, CLDN23, CLDN3, CLDN6, CLDN9, CLGN, CLIC4, CLIC5, CLINT1, CLIP1, CLMN, CLN3, CLN8, CLNS1A, CLOCK,
CLP1, CLPP, CLRN1, CLSPN, CLSTN3, CLTA, CLTC, CLTCL1, CLU, CLUH, CLVS1, CLVS2, CMA1, CNEP1R1, CNGA2, CNGA4, CNGB1, CNMD, CNN1, CNN2, CNN3, CNOT12, CNOT7, CNP, CNTLN,
CNTN2, CNTN4, CNTNAP1, CNTNAP2, CNTRL, CNTROB, COA1, COA3, COBL, COG1, COG2, COG3, COG4, COL10A1, COL11A1, COL11A2, COL12A1, COL13A1, COL14A1, COL15A1, COL16A1, COL17A1, COL18A1, COL19A1, COL1A1,
COL1A2, COL20A1, COL21A1, COL22A1, COL23A1, COL24A1, COL25A1, COL26A1, COL27A1, COL28A1, COL2A1, COL3A1, COL4A1, COL4A2, COL4A3, COL4A4, COL4A5, COL4A6, COL5A1, COL5A2, COL5A3, COL6A1, COL6A2, COL6A3, COL6A5,
COL6A6, COL7A1, COL8A1, COL8A2, COL9A1, COL9A2, COL9A3, COLEC12, COLGALT1, COLGALT2, COMP, COPA, COPB1, COPB2, COPE, COPG1, COPRS, COPZ1, COQ7, CORO1A, CORO1B, CORO1C, CORO2A, CORO2B, CORO6,
COX10, COX11, COX14, COX15, COX18, COX19, CPA4, CPAP, CPE, CPEB1, CPLANE2, CPSF6, CPSF7, CPT1A, CRB1, CRB3, CREB1, CREBBP, CRIPT, CRISP1, CRISPLD2, CRNKL1, CROCC, CRP, CRTAP,
CRTC1, CRTC2, CRTC3, CRYAB, CRYGB, CRYZ, CSF1R, CSF3, CSGALNACT1, CSK, CSNK1A1, CSNK1A1L, CSNK1D, CSNK2B, CSPG5, CSRP3, CST3, CTBP1, CTC1, CTCF, CTCFL, CTDNEP1, CTH, CTHRC1, CTNNA1,
CTNNA2, CTNNB1, CTNND1, CTR9, CTRB2, CTSB, CTSD, CTSG, CTSK, CTSL, CTSS, CTSV, CTTN, CUL3, CUL4B, CUL7, CUL9, CUTC, CXADR, CXCL1, CXCL12, CXCR4, CXXC1, CYBA, CYBB,
CYCS, CYFIP1, CYLD, CYP1B1, CYP26B1, CYP26C1, CYS1, CYTH2, DAAM1, DAAM2, DAB1, DAB2, DAB2IP, DACH1, DACT1, DACT2, DAG1, DAP3, DAPK3, DARS1, DAXX, DAZL, DBN1, DBNL, DCAF1,
DCC, DCDC2, DCLK1, DCLRE1A, DCLRE1B, DCLRE1C, DCN, DCSTAMP, DCTN1, DCTN2, DCTN3, DCTN6, DCTPP1, DCX, DCXR, DDB1, DDB2, DDIT4, DDOST, DDR1, DDR2, DDX1, DDX11, DDX20, DDX23,
DDX39B, DDX3X, DDX4, DDX6, DECR1, DEDD2, DEK, DENND4C, DENR, DEPTOR, DES, DEUP1, DFFA, DFFB, DGAT1, DGKD, DGKH, DHCR24, DHPS, DHRS4, DHX9, DIAPH1, DIAPH2, DIAPH3, DICER1,
DIS3L2, DISC1, DKC1, DKK1, DLC1, DLG1, DLG2, DLG3, DLG4, DLG5, DMAP1, DMC1, DMD, DMP1, DMPK, DMRT1, DMRTC2, DMTN, DNA2, DNAAF1, DNAAF10, DNAAF11, DNAAF19, DNAAF2, DNAAF3,
DNAAF4, DNAAF5, DNAAF6, DNAH9, DNAI1, DNAI2, DNAJA3, DNAJB6, DNAJC13, DNAJC2, DNAJC6, DNER, DNM1, DNM1L, DNM2, DNM3, DNMT1, DNMT3A, DNMT3B, DOC2A, DOC2B, DOCK1, DOCK2, DOCK7, DOK7,
DOP1B, DOT1L, DPAGT1, DPEP3, DPF3, DPP10, DPP6, DPPA3, DPT, DPY30, DPYS, DPYSL2, DPYSL3, DR1, DRC1, DRD1, DRD2, DSCAM, DSCAML1, DSG1, DSG2, DSG3, DSN1, DSP, DSPP,
DST, DSTN, DTHD1, DTNBP1, DTX3L, DUSP13B, DVL1, DYM, DYNC1H1, DYNC1I2, DYNC1LI1, DYNC1LI2, DYNC2H1, DYNC2I1, DYNC2I2, DYNC2LI1, DYNLL1, DYNLL2, DYNLRB1, DYNLRB2, DYNLT1, DYNLT3, DYSF, DZIP1, DZIP1L,
E2F4, E2F5, E4F1, ECM2, ECT2, EDN1, EEA1, EED, EFEMP1, EFEMP2, EFHD1, EFL1, EFNA1, EGF, EGFL6, EGFLAM, EHD1, EHD2, EHD3, EHD4, EHMT1, EHMT2, EID2, EIF2A, EIF2AK3,
EIF2D, EIF3A, EIF3B, EIF3C, EIF3CL, EIF3D, EIF3E, EIF3F, EIF3G, EIF3H, EIF3I, EIF3J, EIF3K, EIF3L, EIF3M, EIF6, ELAC2, ELANE, ELF3, ELFN1, ELK4, ELMO1, ELN, ELOB, ELP1,
ELP2, ELP3, ELP4, ELP5, ELP6, EMC6, EMD, EMILIN1, EML1, EML4, EMP1, EMP2, EMP3, EMSY, ENAH, ENSA, ENY2, EOMES, EP300, EP400, EPAS1, EPB41, EPB41L1, EPB41L2, EPB41L3,
EPB41L4B, EPB41L5, EPB42, EPC1, EPC2, EPG5, EPHA1, EPHA2, EPHA4, EPHA8, EPHB1, EPHB2, EPHB3, EPRS1, EPS15, EPS8, EQTN, ERAL1, ERBB2, ERBB4, ERBIN, ERCC1, ERCC2, ERCC3, ERCC4,
ERCC6L, EREG, ERMN, ERN2, ERO1A, ERO1B, ESCO1, ESPL1, ESPN, ESR1, ESRRA, ESRRB, ETF1, ETS1, ETV5, EVL, EXOC1, EXOC2, EXOC3, EXOC4, EXOC5, EXOC6, EXOC7, EXOC8, EYA1,
EYA2, EYA3, EYA4, EZH1, EZH2, EZR, F11R, F2R, F2RL1, F2RL3, FA2H, FABP9, FADD, FAF2, FAM161A, FANCA, FANCC, FANCD2, FANCG, FARP1, FARP2, FAS, FAT1, FAT4, FBF1,
FBH1, FBL, FBLIM1, FBLN1, FBLN2, FBLN5, FBN1, FBN2, FBP1, FBXL7, FBXO45, FBXO5, FBXO7, FBXO8, FBXW5, FBXW7, FBXW8, FCER1G, FCGR1A, FCHO1, FCHO2, FECH, FEN1, FER, FERMT2,
FERMT3, FEZF2, FGA, FGB, FGD1, FGD2, FGD3, FGD4, FGD5, FGD6, FGF10, FGF13, FGF2, FGF7, FGF8, FGFR2, FGFR3, FGFRL1, FGG, FHIP1B, FHL3, FHOD3, FIG4, FIGN, FIGNL1,
FIS1, FITM1, FITM2, FKBP1A, FKBP4, FKBP6, FLCN, FLII, FLNA, FLNB, FLNC, FLOT1, FMN1, FMN2, FMNL1, FMNL2, FMNL3, FMOD, FN1, FNBP1L, FNTA, FOSL1, FOXA1, FOXA2, FOXA3,
FOXC1, FOXC2, FOXF1, FOXF2, FOXJ1, FOXP3, FRK, FRMPD2, FSCN1, FSCN2, FSCN3, FSD1, FTCD, FTH1, FTL, FUNDC1, FUNDC2, FURIN, FUZ, FXN, FXYD5, FYN, FZD4, FZD7, FZR1,
G3BP1, GAA, GABARAP, GABARAPL1, GABARAPL2, GABPA, GABPB1, GADD45A, GADD45GIP1, GAK, GALNT11, GALR2, GAP43, GAPDH, GAS2, GAS2L3, GAS6, GAS7, GATA1, GATA3, GATAD2B, GATB, GATC, GBF1, GCA,
GCC2, GCFC2, GCH1, GCHFR, GCLC, GCLM, GDAP1, GDF5, GDNF, GDPD5, GEM, GEMIN2, GEMIN4, GEMIN5, GEMIN6, GEMIN7, GEMIN8, GFAP, GFI1B, GFM1, GFM2, GFOD2, GFPT1, GFY, GGCT,
GHRL, GHSR, GJA1, GJA10, GJA4, GJA5, GJA8, GJB1, GJB2, GJC1, GJD3, GLDN, GLI2, GLRB, GLS, GLUL, GMNN, GNAI3, GNAO1, GNMT, GNPAT, GNPTAB, GOLGA4, GOLGA5, GOLGA7,
GOLGB1, GOLM1, GOLPH3, GOLPH3L, GOPC, GORASP1, GORASP2, GOSR1, GOSR2, GP1BA, GPAA1, GPER1, GPHN, GPM6A, GPM6B, GPR143, GPR158, GPR65, GPRIN1, GPS2, GPSM2, GPX3, GRB2, GRB7, GREM1,
GRHL2, GRHPR, GRIK2, GRIK5, GRIN1, GRIN3A, GRIP1, GRK1, GRXCR1, GSK3B, GSN, GSPT1, GSPT2, GTF2A2, GTF2H4, GTF2H5, GTF3C4, GTPBP8, GULP1, GYPA, H1-0, H1-1, H1-10, H1-2, H1-3,
H1-4, H1-5, H1-6, H1-7, H1-8, H2AB1, H2AC25, H2AX, H2BC1, H2BC11, H2BC12, H2BC13, H2BC14, H2BC15, H2BC17, H2BC18, H2BC21, H2BC26, H2BC3, H2BC5, H2BC9, H2BW1, H2BW2, H3-4, HACE1,
HACL1, HAO2, HAP1, HAPLN1, HAPLN2, HAS1, HAS2, HAS3, HASPIN, HAT1, HAUS1, HAUS2, HAUS3, HAUS4, HAUS5, HAUS6, HAUS7, HAUS8, HAX1, HBB, HBE1, HCFC1, HCK, HDAC1, HDAC10,
HDAC11, HDAC2, HDAC3, HDAC4, HDAC5, HDAC6, HDAC7, HDAC8, HDAC9, HEBP2, HEG1, HELB, HELLS, HEPACAM2, HERC1, HES1, HES5, HEXB, HEY1, HEY2, HEYL, HFE, HGF, HGS, HGSNAT,
HHEX, HIF1A, HIKESHI, HIP1, HIP1R, HIPK2, HIPK4, HIRA, HIRIP3, HJURP, HK2, HLA-DMB, HLA-DRA, HLA-DRB1, HLCS, HLTF, HMG20A, HMG20B, HMGA1, HMGA2, HMGB1, HMGB2, HMGB3, HMGB4, HMGCL,
HMGCR, HMGN1, HMGN3, HMGN5, HMGXB4, HMOX1, HNRNPAB, HNRNPC, HOOK1, HOOK2, HOOK3, HOPX, HORMAD1, HORMAD2, HOXA13, HP1BP3, HPN, HPRT1, HPS1, HPS3, HPS4, HPS5, HPS6, HRAS, HRH2,
HRNR, HSCB, HSD17B12, HSF1, HSF4, HSP90AA1, HSP90AB1, HSP90B1, HSPA2, HSPA4, HSPA8, HSPD1, HSPG2, HTRA2, HTT, HUWE1, HYAL2, HYDIN, IARS2, IBA57, IBSP, ICAM1, ICAM2, ICAM3, ICAM4,
ICMT, ID1, IDE, IDUA, IFI6, IFIT2, IFT122, IFT140, IFT172, IFT20, IFT22, IFT25, IFT27, IFT38, IFT43, IFT46, IFT52, IFT54, IFT56, IFT57, IFT70A, IFT70B, IFT74, IFT80, IFT81,
IFT88, IGF1R, IGHMBP2, IGSF9, IHH, IKZF1, IL1RAP, IL1RAPL1, IL2RB, IL6, IL7R, ILK, IMPDH2, INA, INCENP, INF2, ING1, ING2, ING3, ING4, ING5, INO80, INO80B, INO80C, INPP5E,
INPP5K, INPPL1, INSC, INSR, INSRR, INTS13, INTU, IPO4, IQCB1, IQGAP2, IQGAP3, IQSEC1, IQSEC2, IQSEC3, IQUB, IRAG2, IRAK1, IRF4, ISCA1, ISCA2, ISCU, ISL1, ITGA1, ITGA10, ITGA11,
ITGA2, ITGA2B, ITGA3, ITGA4, ITGA5, ITGA6, ITGA7, ITGA8, ITGA9, ITGAD, ITGAE, ITGAL, ITGAM, ITGAV, ITGAX, ITGB1, ITGB1BP1, ITGB2, ITGB3, ITGB3BP, ITGB4, ITGB5, ITGB6, ITGB7, ITGB8,
ITPA, ITPKA, ITPR3, IZUMO1, IZUMO1R, JADE1, JADE2, JADE3, JAGN1, JAK2, JAM2, JAM3, JARID2, JHY, JMJD1C, JMJD6, JMY, JSRP1, JTB, JUN, JUP, KANK1, KANSL1, KANSL2, KANSL3,
KAT14, KAT2A, KAT2B, KAT5, KAT6A, KAT6B, KAT7, KAT8, KATNA1, KATNAL1, KATNAL2, KAZALD1, KCNA1, KCNA10, KCNA2, KCNA3, KCNA4, KCNA5, KCNA6, KCNA7, KCNAB2, KCNB1, KCNB2, KCNC1, KCNC2,
KCNC3, KCNC4, KCND1, KCND2, KCND3, KCNF1, KCNG1, KCNG2, KCNG3, KCNG4, KCNH7, KCNIP2, KCNIP3, KCNIP4, KCNJ10, KCNJ12, KCNJ2, KCNN4, KCNQ5, KCNRG, KCNS1, KCNS2, KCNS3, KCNV1, KCNV2,
KCTD1, KCTD10, KCTD11, KCTD12, KCTD13, KCTD14, KCTD15, KCTD16, KCTD17, KCTD18, KCTD19, KCTD2, KCTD20, KCTD21, KCTD3, KCTD4, KCTD5, KCTD6, KCTD7, KCTD8, KCTD9, KDM1A, KDM1B, KDM2A, KDM2B,
KDM3A, KDM3B, KDM4A, KDM4B, KDM4C, KDM4D, KDM4E, KDM5A, KDM5B, KDM5C, KDM5D, KDM6A, KDM6B, KDM7A, KDM8, KDR, KEL, KGD4, KIAA0586, KIDINS220, KIF11, KIF13A, KIF14, KIF15, KIF17,
KIF18A, KIF18B, KIF19, KIF20A, KIF20B, KIF22, KIF23, KIF24, KIF25, KIF27, KIF2A, KIF2B, KIF2C, KIF3A, KIF3B, KIF3C, KIF4A, KIF4B, KIF5B, KIF5C, KIF9, KIFAP3, KIFC1, KIFC3, KIRREL1,
KIRREL3, KISS1, KIT, KIZ, KLC1, KLF1, KLF2, KLF5, KLF7, KLHL1, KLHL10, KLHL12, KLHL13, KLHL17, KLHL20, KLHL21, KLHL22, KLHL41, KLHL42, KLHL9, KLK2, KLK4, KLK7, KLK8, KLKB1,
KMT2A, KMT2B, KMT2C, KMT2D, KMT2E, KMT5A, KMT5B, KMT5C, KNL1, KNSTRN, KNTC1, KPNA1, KPNA3, KPNB1, KPTN, KRAS, KRT13, KRT14, KRT16, KRT17, KRT18, KRT19, KRT20, KRT25, KRT3,
KRT5, KRT6C, KRT71, KRT74, KRT76, KRT8, KRT9, KY, L3MBTL1, L3MBTL2, L3MBTL3, L3MBTL4, LAMA1, LAMA2, LAMA3, LAMA4, LAMA5, LAMB1, LAMB2, LAMB3, LAMC1, LAMC2, LAMC3, LAMTOR1, LAMTOR4,
LAMTOR5, LARP4, LATS1, LATS2, LCAT, LCN2, LCP1, LDB1, LDB3, LEF1, LEMD3, LEO1, LETM1, LFNG, LGALS3, LGI1, LHFPL5, LIG1, LIG4, LIM2, LIMA1, LIMCH1, LIMD1, LIMK1, LIMS1,
LIMS2, LIN7A, LIN7B, LIN7C, LINGO1, LIPA, LIPC, LIPG, LIX1L, LLGL1, LMAN1, LMLN, LMNA, LMNB1, LMOD1, LMOD2, LMOD3, LMX1B, LNPEP, LNPK, LNX1, LNX2, LONP1, LONP2, LOX,
LOXL1, LOXL2, LOXL3, LPAR1, LPAR3, LPCAT2, LPIN1, LPL, LPXN, LRP4, LRP6, LRRC4, LRRCC1, LRRK2, LRRTM1, LRRTM2, LRRTM4, LRSAM1, LRWD1, LSM14A, LST1, LTBP1, LTBP3, LTBP4, LTF,
LUC7L, LUC7L2, LUC7L3, LUM, LURAP1, LYST, LZTFL1, LZTS2, M1AP, MACF1, MACIR, MACROH2A1, MACROH2A2, MAD1L1, MAD2L1, MAD2L2, MADCAM1, MAEA, MAEL, MAF1, MAGI1, MAGI2, MAL, MALT1, MAN2A1,
MAP10, MAP1A, MAP1B, MAP1LC3A, MAP1LC3B, MAP1LC3B2, MAP1LC3C, MAP1S, MAP2, MAP2K1, MAP3K1, MAP3K12, MAP3K19, MAP3K20, MAP3K7, MAP4, MAP4K4, MAP6, MAP6D1, MAP7, MAP7D1, MAP7D2, MAP7D3, MAP9, MAPK11,
MAPK12, MAPK14, MAPK8IP2, MAPK9, MAPRE1, MAPRE2, MAPRE3, MAPT, MARF1, MARK1, MARK2, MARK4, MARVELD2, MARVELD3, MAST1, MASTL, MATN1, MATN2, MATN3, MATN4, MAX, MBD2, MBD3, MBIP, MBNL1,
MBP, MBTD1, MBTPS1, MCF2, MCIDAS, MCL1, MCM2, MCM3, MCM4, MCM5, MCM6, MCM7, MCMBP, MCRS1, MCTS1, MCU, MDM2, MDM4, MDN1, ME1, MEAF6, MECP2, MED1, MED24, MED31
